# vitamin D-dependent rickets type 1A

Organism: Drosophila melanogaster
Source: Alliance of Genome Resources disease annotations
Evidence codes: IEA electronic annotation

A vitamin D-dependent rickets that is characterized by abnormally low levels of calcitriol and that has material basis in mutation in the gene encoding 25-hydroxyvitamin D3-1-alpha-hydroxylase (CYP27B1) on chromosome 12q13.

Associated genes (10):
- Cyp12a4 (Cytochrome P450 12a4): implicated via orthology, IEA based on CYP27B1 (Hsa), Cyp27b1 (Rno)
- Cyp12a5 (Cytochrome P450 12a5): implicated via orthology, IEA based on CYP27B1 (Hsa), Cyp27b1 (Rno)
- Cyp12b2 (Cytochrome P450 12b2): implicated via orthology, IEA based on CYP27B1 (Hsa), Cyp27b1 (Rno)
- Cyp12c1 (Cytochrome P450 12c1): implicated via orthology, IEA based on CYP27B1 (Hsa), Cyp27b1 (Rno)
- Cyp12d1-d (Cytochrome P450 12d1 distal): implicated via orthology, IEA based on CYP27B1 (Hsa), Cyp27b1 (Rno)
- Cyp12d1-p (Cytochrome P450 12d1 proximal): implicated via orthology, IEA based on CYP27B1 (Hsa), Cyp27b1 (Rno)
- Cyp12e1 (Cytochrome P450 12e1): implicated via orthology, IEA based on CYP27B1 (Hsa), Cyp27b1 (Rno)
- Cyp301a1 (Cytochrome P450 301a1): implicated via orthology, IEA based on CYP27B1 (Hsa), Cyp27b1 (Rno)
- Cyp49a1 (Cytochrome P450 49a1): implicated via orthology, IEA based on CYP27B1 (Hsa), Cyp27b1 (Rno)
- sad (shadow): implicated via orthology, IEA based on Cyp27b1 (Rno)

Identifier: DOID:0080886
Synonyms: 1-alpha, 25-hydroxyvitamin D3 deficiency, selective; 1-alpha-hydroxylase deficiency; 25-Hydroxycholecalciferol-1-Hydroxylase Deficiency; CYP27B1-RELATED CONDITION; PDDR1A; PDDR IA
Parent terms: is a autosomal recessive disease; is a vitamin D-dependent rickets
